# negative regulation of conjugation with cellular fusion

Organism: Aspergillus nidulans FGSC A4
Source: Gene Ontology annotations
Aspect: biological process
Evidence codes: IEA electronic annotation

Any process that decreases the rate or frequency of conjugation with cellular fusion.

Genes annotated directly (3):
- ANIA_01545 (protein phosphatase 2A regulatory subunit CDC55): involved in, IEA
- capA (adenylate cyclase-binding protein): involved in, IEA
- gcnE (histone acetyltransferase GCN5): involved in, IEA

Identifier: GO:0031138
Synonyms: down regulation of conjugation with cellular fusion; down-regulation of conjugation with cellular fusion; downregulation of conjugation with cellular fusion
Parent terms: is a regulation of conjugation with cellular fusion; is a negative regulation of reproductive process
Regulates: negatively regulates conjugation with cellular fusion
